Familial Mediterranean fever
Homo sapiens, Enrichr library Rare Diseases AutoRIF ARCHS4 Predictions

Set type: genes associated with a disease
Resource: https://amp.pharm.mssm.edu/geneshot/

Genes (200):
ABTB1, ACSL1, ADA2, ADAM8, ADGRE2, ADGRE5, ADORA2A, ALOX5, AMPD3, AOAH, AP5B1, APOBR, AQP9, ARAP1, ARHGAP25, ARHGAP27, ARHGAP30, ARHGAP4, ARHGAP45, ARPC1B, ARRB2, BCL3, C3AR1, C5AR1, CASP4,
CASP5, CCR1, CCR5, CCRL2, CD14, CD163, CD300LB, CD4, CD53, CD68, CEBPB, CFP, CHST15, CLEC4E, CORO1A, CSF1R, CSF2RB, CTSS, CTSZ, CYBA, CYBB, CYTH1, CYTH4, DHX58, DOK3,
DPEP2, EFHD2, EHBP1L1, EHD1, ELF4, ELL, EMILIN2, EVI2B, FCER1G, FCGRT, FERMT3, FGR, FMNL1, FPR1, GBP2, GMIP, GNAI2, GPR84, GPSM3, GRAMD1A, GRN, HCK, HCLS1, HELZ2, HK3,
HLA-A, HLA-B, HLA-C, HLA-E, ICAM1, IFI30, IFNGR2, IL10RA, IL17RA, IL6R, IRF1, IRF5, IRF9, ITGAM, ITGAX, LAPTM5, LCP1, LCP2, LGALS9, LILRA6, LILRB1, LILRB2, LILRB3, LILRB4, LITAF,
LRRC25, LSP1, LYN, MAN2B1, MAP2K3, MGAT1, MMP19, MOB3C, MPEG1, MX2, MYD88, MYO1F, MYO1G, MYO9B, NADK, NCF1, NCF1B, NCF1C, NCF2, NCF4, NCKAP1L, NFAM1, NFKB1, NFKB2, NINJ1,
NOD2, NPL, OGFR, OSCAR, PARP10, PARP12, PFKFB3, PIK3AP1, PIK3R5, PILRA, PLAUR, PLBD1, PLCB2, PLEKHO1, PLEKHO2, PPM1M, PPP1R18, PRKCD, PSAP, PTAFR, PTPN6, RASSF5, RELB, RHOG, RIN3,
RNF19B, RPS6KA1, SBNO2, SECTM1, SELPLG, SH3BP1, SHKBP1, SIGLEC1, SIGLEC14, SIGLEC5, SIGLEC9, SIRPA, SIRPB1, SLC11A1, SLC15A3, SLC43A2, SLC7A7, SMAP2, SPI1, SQOR, STAT6, STK40, STX11, STXBP2, TAP1,
TBXAS1, TCIRG1, TGFB1, THEMIS2, TICAM1, TLR2, TLR4, TLR8, TMEM127, TNFAIP2, TNFRSF14, TNFRSF1B, TNIP1, TOM1, TRAF1, TRIM25, TYMP, TYROBP, UNC93B1, VASP, VAV1, VSIR, WAS, WIPF1, ZC3H12A
